Set: CTCF_A549_hg19_9 (part 3 of 3)
Species: Homo sapiens
Database: Harmonizome dataset ENCODE Transcription Factor Binding Site Profiles
Set type: transcription factor binding site profile
Association: gene-transcription factor binding site profile associations by binding of transcription factor near transcription start site of gene in cell line
Measurement: transcription factor DNA-binding by ChIP-seq

Genes, continued:
POPDC1 MIR638 ZCCHC8 NR4A3 ALDOC SF3A3 PRXL2A OSGEP MRPL34 MIR630 COL2A1 NPR1 CCL23 CGN GABARAP GAS1 TFEB RNF149 IGF2BP2 NIPAL3 MIR675 SLC25A42 ADD2 TAF1B PUS7L
DDX19B RUVBL2 FUNDC1 LYSET CPEB1 VTI1B ARMC5 IL20 SYNPO2 B2M STEAP2 ZMYM3 AIMP2 ACTB IGFL3 GH2 EBF2 C14orf119 DDX6 SLC44A1 GJA10 ZBTB6 MSC ZNF254 POLH
FGF17 GTF3A GPX8 SEPTIN4 GNAI1 KCNMA1 PHLDA2 AGBL1 UBE2E3 CYB5R1 CNIH1 IGFLR1 NOL11 NHS ANKRD13B KLHL18 FLOT2 GNA12 CYRIB EXTL3 RSPRY1 IRS2 BMPR2 MPZL1 CEP126
SLC16A9 INO80 WFDC9 UTP6 TBC1D10B LIN7B FAM111B NUP43 CCT4 SRSF9 STARD7 SMCP GIPC3 ANLN L3MBTL1 OR2A25 RASSF8 SEC24B BLCAP PNMT POMT1 CSF3 MIR548A2 TMBIM1 ZNF319
LMBR1L CYP2B7P SCYL2 CHST2 WDR5 KCNC3 MIR937 ZNF491 ZNF250 DHRS4 ZNF574 KHDC1 CCN1 DNM2 ADGRG3 TESK1 USP53 NUFIP2 EID1 MIR3131 RWDD3 NHLRC1 MCM3 CDC73 TEX35
MTNR1A NKD2 TRMT13 PRSS38 RGS9BP GAPDH COPS8 DOCK8-AS1 F11R NUCLEOLIN APOA2 TECPR1 GAL3ST4 FASN KHSRP MIR3188 TNS1 BEST4 SCN5A KAT8 MTRES1 ANP32B ZNF766 LOC100507501 WDCP
PRSS27 ZNF337 RBM43 HBQ1 DEGS1 SRPK3 RBM12B-AS1 MIR4743 IL6 AAMDC PCDHGA6 CCNE2 NSFL1C HILPDA PHETA2 STAT6 GON7 PRKCG SMAD2 CAMK1D SIK2 TFPT POLR3A RNF111 INSM2
DKK1 P2RY1 PITPNC1 LAPTM4A LOC100130950 PCDHGB2 MATK MIR4712 SH3BGRL3 POLM TPCN1 CDR2L ATAD1 TGIF2-RAB5IF ZNF585A COLCA1 MIR3074 GDF7 FGF16 FAM47E-STBD1 PCDHGA2 SEPTIN7 GSTA4 COMT PLA2G7
DOCK9 GCFC2 PCDHA12 ACAD8 VPS37A METTL2B GSDMB LPAR1 AGA CTSO EPHB4 MTARC1 MARCHF9 NFASC ADAM10 KCNK15 DDX60 GLRA3 GMPR PEX12 CCDC42 RNF13 ADAMTS1 EYA3 GOT2
DDHD2 CSH2 FOXD3 FTSJ1 ATPAF2 TRA2B IGSF22 URI1 CA11 SIRT7 UBP1 UST HS3ST2 HMGN2 SELENON DALRD3 ANK3 TCEAL1 AVPR1A SNORA17B NCOA5 ZNF25 CREBRF SLC39A13 RBM33
DLL4 AMFR HIBADH SVIP PTPN14 TDG DTD1 SNAPC3 WDFY2 CPSF3 MIR4765 OLFML2B NKIRAS1 LIN7A RPS14 ETV1 ATP8B4 PCGF1 KIF18A FAM217B GFRA1 GRB14 ZBTB45 TMEM50B PPP1R3C
GTF3C3 DEXI CHCT1 PPP4C EVPLL MATN1 NXT1 PER2 PXDN ASB4 KIF20B STAMBPL1 SCNN1A WDR88 MRAS EIF2B5 FRMD4A B4GALT6 TBC1D22A UBA2 GLI1 VSX1 HNRNPA2B1 ALKBH2 ADCK1
P4HA2 CSNK2A2 RPS19 STXBP1 KCTD7 SOX17 NRTN POLA1 ZNF180 MYO5A METTL17 PEX13 LIN7C TCIM SPP1 ANKRD31 SLC25A37 ARL5C IFT52 CPE CTTN SLC35B4 MIR484 SYTL2 STARD3
USP32 RNF215 NAT10 LINC00254 PIGW PPP1R3D RYR3 LOC729609 AKAP10 CCDC88A ZNF555 SATB2 ZDHHC24 EPRS1 AGO1 BTBD17 HNRNPA3 CPA1 ZBTB11 UTY ZNF772 MIR3158-2 H4C5 ZNF205 BHMT
RNF14 ESYT2 KPTN SNORD95 RTL8A ZMYM5 PILRA CCDC142 RCOR2 FIGLA SOCS2 ELL3 MRPL40 LAMB2 ZFPM1 PDCD2 CCDC110 MIR4683 RAC3 SDC1 FAM110A LRRC4C MB CCNK MRPS33
DHX34 AFG3L2 PRMT7 STX3 TSPAN6 CYS1 FXN ABI1 CEP70 NFYB ZNF480 FANCL PDSS2 ELP6 AMIGO2 ACTR1B SLC25A15 ADGRE2 ANAPC2 USP3 GABPA RRS1 SMOC1 DDX21 CHRAC1
TRAF4 TMEM51-AS1 SP2 THBS3 ALDH1B1 PPP4R2 DMTN PLBD2 XCR1 POFUT4 OTUB1 EFEMP1 SMIM19 TMC7 MIR375 TMCO1 DPP9 DUSP12 TNIK ATP6V0E1 CFAP61 SPRR2A PSMC4 MMP10 TTC31
KCTD8 STAG3L4 GSS MIR4645 PHLDB3 FIS1 ZNF416 MRPS18C PTGES2 TTC19 PRRT1 SPATA20 VGLL4 BNIP2 MYO9A C9orf163 MIR152 LIF LCLAT1 KLHL27 PRR12 LDHC APP MIEN1 ASAP2
OSCP1 FAM161B THOC2 ZNF185 LOC100505666 FNDC3B ACP2 TUBD1 MIDEAS RGL1 ZNF646 ZNF280C IFT70A PTPRT ARRB1 WRAP53 KATNBL1 DPP3 SLC2A3 ERC2 MYOZ3 KIF26A POLR2G RRP1 NEK2
ZSWIM6 SP9 MIR23A INSIG1 IMPA2 MORN4 CCNYL1 POM121L2 FAT1 MINAR1 MIR24-1 NAA15 GTF3C2 KCNC1 PXK RNF7 EMB CADPS PDXDC1 NAA60 SEC22C SECISBP2 CNEP1R1 BET1 BCL2L1
RTL9 CALB2 LETM1 ADIRF THOC6 LOC100129917 GALT HROB NUDCD2 CXCL3 DEFB123 HGFAC SLC6A1 TMEM74B PIGN CLTA SEC24D CEP104 LINC02902 RBM46 SPRY1 LIMD1 LCN2 STMN1 ANKRD17
MED12L TMEM185B TMEM272 STAT3 PREB EPM2AIP1 NPPC FLNA TOMM22 AAK1 CAMK4 THBS1 MAFB CADM1 ANGEL1 KRT85 ANKRD20A8P TCEA2 RPP30 TBK1 H2BC21 YAP1 LYRM1 PGPEP1 TMEM128
LOC730668 IKZF4 ELFN2 YBX3 UVSSA RFESD MIR567 CYFIP1 RACK1 ACTL10 FBXO46 TLCD4-RWDD3 ANO6 CCNO CLIP4 FNDC1 GABRB1 GGA1 LPP CALCOCO2 NSMCE4A PRSS56 MTMR9 ZPBP GMEB1
SNHG4 ACER3 H1-10 DPM3 MACC1 NHERF2 ABHD3 MXI1 ANGPT1 PLRG1 DRD1 CAV1 SHOC2 RPL10 TOMM40L ANKRD10 ZNF354A IER3IP1 MYOCD CD38 NIP7 SLC33A2 TCTN3 TOP2A LGR6
XDH PCDHGA4 NTHL1 ZNF551 ATP5ME PRH1-PRR4 STX16 MIR130A CERK EPHA1 PRPF38A GLT8D2 FZD8 H2AC4 MBOAT7 QPCTL MIF TASOR2 TMEM82 CDA DEK NMI MAFG TMEM123 H2AC21
TOX4 INAFM1 PLEKHA6 DDX5 NDUFAF7 CACYBP ZNF639 CDH24 TFPI2 PARPBP CSNK1A1 LOC100506368 ODAPH CDKN1C CDC42EP3 IKBKE PDS5A ZC3H7B MLLT11 MTHFS NPBWR1 RIPK2 LOC100133461 B4GALT7 SDK1
CDC123 HJV MRPL13 FOXC1 EVA1C FAM171B ECI1 LOC100506314 THRB MAOA FAM193A KLK10 CLEC16A SYN1 STRA8 MIR210HG SNORD104 TAF15 P4HTM GCHFR RSPO2 FAM86DP CYREN NUP62 PSMD6
FASTKD5 FBXL7 BNC2 RASAL2 CFAP126 CKS1B PIGK SOX12 MLLT10 SRRM3 PRRC2C PPM1H GPR150 SNHG7 TRDMT1 GTF3C6 MRPS28 CMSS1 CRACR2A TMEM169 KCTD19 RNF207 RPL18A JUP FBF1
FARP2 PDCD7 PKIG PHB1 EMID1 DHTKD1 MTMR2 DYRK3 AHCYL1 HSP90AB1 EEIG2 CAPRIN1 TP53INP2 RPL13A MET METRN POLR2J2 LOC100270804 CDK20 RHOT1 TMEM263 TASOR MAPK1 RASSF3 ERLIN1
NALF1 STX4 MIR211 MRM2 PIGO CREB3L2 LIPT2 ACHE KMO MOGAT1 APOB CSMD3 TMEM256-PLSCR3 R3HDM1 HAX1 ZW10 P2RX4 MRPL39 EIF2S3 VPS72 ALDH16A1 AKAP5 SPTAN1 EPDR1 TTC7B
RAB40C FHIP2A ESM1 RMRP ADAMTS17 MAGEB2 CNKSR2 EEIG1 YPEL5 ZNF134 CTPS2 NRF1 CDK11B SNRPF GDPD5 SCD5 RPS6KA5 ZFAND6 ZNF490 INSIG2 LIN54 GUSBP5 SH3KBP1 PHLDA1 MKKS
DSN1 ECEL1 CSRNP1 ZNF691 HERPUD1 HHIPL2 DGKH MIR4483 MEF2D EPO DIRC3 NOCT CEACAM1 MIR24-2 SIPA1 KLHL36 THAP6 NPR2 WT1-AS H3C11 IRF1 UBE2G1 PTPN6 CAPZA2 MAP4K4
SMIM8 STON1 ITFG1 GXYLT1 STBD1 EOLA2 TCP11 CLN6 JMJD6 ABHD14A ACYP2 ACAT1 PSG9 TSTD1 IFT81 IGFBP6 STARD3NL SNX15 BZW1 CDKN3 IMMT ABCA17P CEBPE DRC8 ARMC12
ATG16L1 MIR4652 ITGB3 POGLUT2 SMTN FHOD3 IMP4 DNAJB8-AS1 ADA SDF4 PCDH8 RPS6KC1 NECTIN1 ZNF761 GPKOW GNAT1 SLC39A9 EGR1 LOC100287846 DEPP1 MVB12A CASKIN1 PCDHB12 NIPAL4 DNASE1L1
CKLF ANKHD1-EIF4EBP3 HDIP1 PRLR SLC12A9 MYLK4 SEC14L5 HERC2P2 TTLL3 CHRNE PLCH1 CARINH ATF4 CAD CCDC171 GBA1LP TAS2R38 LOC150935 ANKLE2 MRPL41 RBM10 MIR3155A LOC100190940 ANKRD13D GTPBP10
ZNF684 NEURL4 APBA2 ACAN PSMD8 TMEM260 PRIMA1 FLVCR1-DT CBLN1 ARHGAP27 CAPRIN2 MAMLD1 MED11 AUP1 CREB3L1 EPHX4 CBX6 BAZ1B APBB1 PDE7B SUGP1 PLAGL1 NFE2L3 ADGRB2 CDC14B
SNHG29 COX6C YARS2 NCAPD2 LRP11 RPL11 MBTPS2 PARVA HEY2 MRPL20 CIZ1 CCDC9B CA14 SEPTIN6 PLCB1 ALG10 NAPEPLD STEAP3 SNORD115-47 ABHD14A-ACY1 SRD5A1 CAPN5 MRFAP1L1 BMP6 NADK2
CCDC59 YY1 MIR4437 NIF3L1 NOC3L LPIN3 POLR2I ALDH5A1 SFT2D2 POLR3D MIR4322 ZAR1L COP1 BRD8 RUSC2 OC90 SYT1 LY6K CUL5 GAL3ST3 RPL36AL MTDH SUN1 SNORD32A TBC1D9
BAG1 MAPK15 ARID5A ZNF75A SQSTM1 GGPS1 P2RY11 MIR1226 ADAM32 GUCY1A2 CDK17 P2RY13 ATP6V0C MAP3K20 DNAAF2 LOC729966 CAMKK2 MIR578 CTTNBP2 SLC27A2 E2F3 TAFA2 RPL7L1 SMG7 FKBP5
GPALPP1 DHRS4L1 CYBRD1 PSCA SLC25A5 TFAP2C PRPF4 TMEM205 NF1 LINC00526 TMEM127 CRKL ABT1 TRIM45 TMEM63A CNOT2 POLR2D HSPA14 HELQ TIMCC MTERF2 BANF2 BTBD7 CD22 DNMBP
TSPAN15 PRND SLC35B2 SHBG TMC5 ITFG2 LOC100133286 MIR320B1 TRMT10B RABL2B RAMP1 SNORA7A SLC32A1 COL16A1 NBPF10 CXCL5 CEP95 TPM4 MIR5047 ZNF821 TINF2 ILF2 RAET1K THUMPD3 GLDC
PIM1 PKP4 IL1RAPL1 MEAF6 ATG3 GPER1 ZFTRAF1 PRIMPOL NCOA4 SLC25A38 HPGD MIR3190 EIF2B4 PLXNB3 ZNF419 DDIT3 MIR554 GREB1 EPHB2 FOXA1 WDR90 MIR4782 ZNF18 SLC5A5 SLC22A3
KDM3B NCOA7 MRPL11 DUSP4 MRPL4 MIR4690 DAP MSX1 CHPF SSX2IP RPE65 APRT CPSF1 CCT6A3P ISG20 MYH10 KIF16B WASHC2C H3C7 PLSCR3 FBXO43 WDR41 ZNF814 ZNF469 INTS7
GAREM2 TLR10 TSPAN12 HFE PASK PLEKHA5 TEKT4 TARS2 UBE2W SH3RF3 SNORA24 SLC7A6OS U2AF1 GAREM1 KLHDC9 MTG1 NEBL CYP2S1 ST6GAL1 KCTD6 RAN CNTNAP3B TRIM46 KANSL3 PKN3
PRKAR1A LOC440461 PUS1 CYP26C1 SPAG17 FZD4 PARP2 TRMT112 IFITM5 SNORA13 TTC33 UNC50 APPL2 NUDT4B HOXD10 STC1 EID2B CCDC106 PSMG3 FLJ33534 RNF217-AS1 AHSA2P HS3ST3B1 C1orf115 C5orf15
MCRS1 GSTO1 FES NPHP3-AS1 HSD17B1 PCOTH PFDN4 CSNK1G1 MRI1 TMEM150C CSPP1 PPCS LOC440700 PRICKLE4 RPL26L1 PSMA3 GOLIM4 MTMR10 CBX2 PTCD3 RALGDS CNOT6L COG2 MIR3609 GOSR1
ZNF675 TUFM KIAA1191 MVD FBXO47 LIAS ATP5MG SLC34A1 LOC100507250 ACKR3 PYY SAE1 AKIRIN2 AQP3 BBS1 COL27A1 ATP6V1G2 PHF11 ENOX1 SUGT1 C2orf69 FABP5 OAS3 CHAF1A RPH3AL
ADM SPOCK3 POLD2 TNFRSF10A-DT GNB1L ZBBX DNAAF9 PCDHA13 SYNRG OTULINL PAIP1 WIPF2 NDUFAF6 RASSF10 DUSP13B CKB PISD ZNF843 SLC25A19 PCDHGA11 POLR1F PCDHB7 GTF2H2C_2 ZKSCAN2 ZBED3
CIB1 CDC42SE2 PPP1R14B MPV17 VCL PIP5K1C OR2L13 NELFCD PCLO RASGEF1A GJA1 ZNF211 KLF9 ACBD7 DEAF1 COPE NR4A1 RPL5 SRPK2 PXDC1 DPF2 PRR14L RBKS SLC25A25 PABPC1
SCRIB TBL2 TMEM121 INKA2 PTPN13 EMC4 ZNF252P-AS1 AKAP8L ERN1 ZNF284 PIK3R1 CEBPD USP37 ACOT13 TUBGCP5 C20orf141 ASNSD1 MTCH2 H3C3 CD163 MIR4664 STYK1 OTX1 KGD4 HTATIP2
TFAM ADSS1 MYL6B RNLS RSPH1 IL17D NCOR1 AAAS CCT2 SAAL1 STK3 PDK2 TSSC4 HYPK H1-0 KCNH4 CD24 KCNH8 CEMP1 APOE PEDS1 SNX13 ASAP3 HNRNPA1L2 SCN3A
SNORD4B CD300LG ADRB1 IL27RA ICE2 CDK11A RHBDL1 FZD1 ARHGEF17 EIF1AX THYN1 KRT82 CFAP58 CCDC85B KIAA0319L SERTAD1 RPLP2 IGSF11 LENEP NCBP2 CCNJ GOLGA1 VPS50 PRICKLE1 SAMD8
GHR GPRASP1 MIR125B1 PAWR RPS27A OR4N2 LOC100506746 NFIC HHIP ADAMTSL2 IRF2BPL NPHP3 NEURL3 TMEM208 VTRNA2-1 AFP DNPH1 SGCZ ROBO2 REXO1 AFMID TBC1D24 GCN1 MIR4780 FAAH2
MCEE OR51I2 PIK3IP1 ALG13 ABCB7 NXN CDK13 PPP1R9A MEAK7 NALF2 NDFIP1 SPICE1 PPID SH2D3A SPRING1 COIL AK9 RNF38 MYO1H LLGL2 TMPRSS9 ZNF697 TMEM161A MRPL23 NDUFA3
ATF1 TARBP1 MIR129-1 ZNF263 SPAG16 SMIM26 GOLGA5 PNMA2 KAT2B SURF2 FLRT2 COL14A1 BCAS4 NECAP2 ZNF613 FAN1 RSL24D1 SCAI NCOA2 BAZ2A DCK SYNGR4 SLC39A8 CDC42BPA SNORD36C
ADAMTS7 PPP4R3B FKBP1B CD2BP2 GFM1 KIFAP3 DCAF6 MELTF TGM2 LHX2 UBIAD1 HEATR6 BCL7B MICAL1 ATP6V1G1 TAF6L TSPAN2 HCRTR1 PLCE1 STK10 SYPL1 STRIP2 RBM39 ADGRF3 WDR62
LSM14A CYP2A6 ZNF860 ALKBH8 ANO9 HNRNPUL2-BSCL2 PPP1R3E SORD TRAPPC1 NUAK2 EVC2 NEO1 LINC00239 NOPCHAP1 PXT1 APMAP CLCF1 DDX42 CREM TMBIM4 AMDHD2 VPS13A ERC1 SH2D5 RET
SNORD15B ARHGAP26 CECR3 SFN FLT3LG TUFT1 PCDHA5 RBM12B MCHR1 ZNF559-ZNF177 PKN2 PEDS1-UBE2V1 CFAP251 ARNT2 GNG12 FOXL2 HTR7 ZFP69B BACE1 CRNDE PHKG1 MIR3618 EFCAB10 MYO3A URGCP
SPOCD1 AGRN GASK1B USP2 NCOA3 FBXO38 MINPP1 HSD17B4 DGKD TAF9 TSFM NCR3LG1 COG8 STT3B ZNF7 DZIP3 ZNF554 CNPY2 SLC26A6 BRI3 TLCD5 MATN4 SLC9A5 MIR409 LOC100288748
LCMT1 CD82 FOXG1 MMP17 UTP20 NWD1 PCSK1N SLC35E4 MIR3175 ALOXE3 LYL1 ARMH4 LOC644961 ATM PRRT4 PPP3CA-DT LRATD2 ABHD12 CCDC80 CCP110 ARC ZNF324 PROC MSX2 SELL
PTK2 MIR4738 ADAMTS6 IL4I1 MIR4686 MRGPRG-AS1 ARSI KRABD5 MGAT5B CEP162 IFNAR2 SNRPB2 MIR7-2 CFAP206 SOST LRRC59 WBP2 INPP5F CCDC144CP IDE MZT2B TCF12 KRR1 KCNF1 MIR548Q
RBM4 PARP3 RPS27 HDAC3 SLC22A23 NDUFA8 PCDHB3 MIX23 CFAP36 HEPACAM2 PFKFB2 STK25 SPAG4 SNX11 ESX1 ZNF542P NOL10 VPS13D ZNF530 NUS1 STN1 KCNQ1OT1 LOC100506474 CKAP2L ORAI2
RXYLT1 ZSCAN20 DKK2 FAAP24 PRDM1 ST8SIA1 SPIN2B IKZF2 GEMIN4 RNU12 POU5F2 POLR3K MBOAT4 TMCC3 GDPD1 SUGCT C1QC LGI2 RNPS1 PINX1 CSF1R ROMO1 CCPG1 ACOT12 TMEM255B
CASP8 BTBD18 MRNIP AMOTL2 HTR7P1 ABHD18 RNF43 TMSB15B PXYLP1 PSMG2 SMAD4 DIAPH2 PALM2AKAP2 RPL36A MGARP GINM1 GDE1 SEC24C SINHCAF SLC6A4 SMUG1 TACR3 LONP1 AP5Z1 MMAA
SMAD6 CMTM6 NEK1 TBC1D10A CYP4V2 FLRT3 MTFR1L DAGLB MAP4K2 ITGB2 PRSS23 NID2 MIR3648-1 BCAR3 NANS MYO1B ODF2L ITGAE GFRA3 CAPN1 CDX1 RARG MIR646HG GARIN1A ATXN7L3B
TMEM106B HACD2 ZBTB39 LUC7L2 TOR2A NKD1 PIK3R2 TMEM134 EGR3 SLC30A5 HYKK MTMR9LP SMCR5 ZDHHC5 CCT6B RPS27L MBOAT1 WRNIP1 ABCE1 ETHE1 PLAUR MED20 IFNG LOC284080 ZBTB46
BRD7 OXNAD1 GDF15 PHTF2 LINC00574 SLC9A8 TRIM59 LINC01550 USF3 APH1B STARD13 WNT7B OSBPL8 GOLT1A CALHM5 FBXO27 TMPO SLC25A48 WNT1 HTT BICD2 LBX1 CDAN1 G6PC3 MIR3614
MED25 PRDM4 TBX6 CENATAC TNRC18 SLC16A5 REPS1 CRB2 MIR23AHG TMEM106A CLHC1 TRAPPC11 FIBCD1 IL17REL CCDC178 PAIP2B LOC100268168 PI4KB CCDC124 FAM149A ARL6 P3H2 PEX5 ZNF22-AS1 SLFN12L
ZSWIM7 STUB1 MIR4792 COPS7B APOL2 SNORD87 CENPN NT5C LRRC20 DBIL5P LOC154449 HTR1E FRMD4B DLEU2 FAABTP AQP6 SLC35F2 ACTR6 HMGCR MIR4740 ECHDC2 TMBIM6 RCOR1 OSGIN1 HMGA1
NAGA ITGB5 KLHL21 TNFSF12 RAB14 ATOSB MGAT4C CEP89 RFFL NCKIPSD VPS8 IFT20 MBNL1 TBCA P3H4 PRSS21 EIF3F CIITA PDRG1 MLLT3 MAP3K12 CDCA7 ITM2C TRIM25 MPND
MT1IP H1-2 SRP19 LSM11 TRIM3 CORO1C RNF126 GDI2 MARK2P9 POLD4 TK2 GCH1 HS1BP3 RFPL2 RNF123 SLC4A1AP PLEKHA8 MBD3 SIK1 NIPA2 C16orf86 TPI1P2 MORC4 PTPRD MORC2-AS1
SLC2A11 MOB3A SNX16 FCHSD2 OR2C3 ATP6V0A4 C1orf35 TMEM232 RPP40 MYOF HMGB3P1 FADS6 GLB1L3 KRT7 KCTD15 B3GNT8 PGBD2 USP42 DEFB121 HNRNPUL1 GDAP1L1 NDUFB7 IRF9 TALDO1 TMEM143
POU2F1 PPP3R1 PRKD1 PNOC CCDC97 CHRNA4 ERCC4 EPS8 MYMK C3orf18 NIBAN2 SYS1-DBNDD2 SHROOM1 ZC3HAV1 PSAT1 SLC33A1 POLR2C PLXDC1 NR2F1 DPH2 KCNK6 PTCH1 TMEM135 ARPC4-TTLL3 PCDHA3
TAS1R1 ARID4B ANGPTL5 PTPN18 KCNE4 COL23A1 CKS2 SPG11 CHP1 PSMC5 SEMA3A CIB2 MEPCE SPEN-AS1 COQ10A VWA2 KCNS2 NTMT1 FAT4 GDAP1 DOCK6 SLC16A3 TAF2 GPR62 MAPK3
VAV2 TAF5 STK11 ZNF718 LINC01600 LOC100130691 NGDN MC3R DZIP1L UGT2B15 GEM DDX47 CFAP210 ZFP14 LOC286059 ZNF652 ALKBH5 CCDC184 MED4 GPBP1L1 CLNS1A CLDN6 TNC SLC7A1 TECTA
SYNGAP1 ABLIM3 CDS2 TPRA1 HTR6 MPP3 USP36 LIG3 RHCG ZBTB8A DNAJC9-AS1 POLR2H PIP4K2B AP5M1 CMC2 NBN GSTA2 MIR126 ALPL STARD8 RPN2 LOC100505918 IBA57 PRDM9 DMAC2L
CPS1-IT1 BAD PSG3 LAMB3 AGBL5 ANXA7 AURKAIP1 PCDH10 CENPM GPR132 MAPKAPK5 FCHO2 TUBB3 MIR29A MUCL1 PCDHGB5 ACBD5 LOC388553 WFDC3 ATF7IP MSI1 SNORD91A MAGEA8 INAVA GRIK3
VDR POLE3 CCDC66 KCNG3 MIR1229 LINC01465 TSPAN4 OAT PERP P3H3 SHB MAPK14 AOC2 PAFAH2 TMSB10 NANOS2 TNS2 ELFN1 ASTL ZNF322 SP4 ESPN POLR2J4 LRRN3 GAA
MINDY3 GPR50 FAM199X FAM174B CNDP2 KPNA4 COA4 LOC100288637 OIP5 PPP1R15B UBE2L6 MIR3197 RASA2 SLITRK2 KCNE1 BPGM PRIM2 GHRLOS ZDHHC22 RPAP2 ZHX2 DOCK3 RNF141 PRLHR MORN3
MAP3K6 RPRD2 SLC35G2 MIR4513 ATP1B1 ADISSP ST3GAL5 PLEKHF1 GPR37L1 RAB2B PDZD7 OR1G1 PAGR1 GNA14 SH2B1 ANKRD52 EDN1 OR3A4P ARVCF KCNT1 LYN FANCI PRPF40B APAF1 ITGB4
COPS4 CFAP276 LOC339529 PCM1 STX16-NPEPL1 PHKA2 GPR19 FBLN1 CCNG1 NSD3 ZNF276 CCDC149 VAV3 MIR194-2 KLF1 SPRYD4 NAGK GCLC CPED1 EXOC6B BDP1 ZNHIT6 GRIN2A CHRNA7 HCG25
LINC00466 TSPAN17 SARM1 CERS5 ST6GALNAC5 TMEM51 IFNB1 SHMT1 LOC284865 SLC22A17 IL18 VPS37D GAS2L1 RBPMS BRF2 GALNS RTN4RL2 NPTX2 SLC20A1 SPATA31E1 GLYR1 MYC LOC145837 PSMD12 CATSPERG
ADRA2A SPSB4 ARHGEF39 LOC285740 XPOT ZFP82 C22orf31 SHARPIN SOS2 MIDN CTNNA1 DDHD1 TPPP3 TNFRSF10A HCN1 GIMAP1-GIMAP5 ODR4 EIF2A UBTD2 ARMCX5 SNORD83B MMP16 SLC60A2 RIDA FAM167B
IMPDH2 KCNB1 PREPL MIR1323 AKR7A2P1 ACTR1A MED19 PHETA1 MFGE8 EVI5L TBC1D7 RELCH BTG1 SLC25A5-AS1 AMPD3 MIR4763 UGT2B17 CCDC7 INSRR ARAP2 MIR197 GSDMD GGA3 TPST1 GBA1
FAM168A TMEM41B LYPLAL1 GK5 CALM2 GPRASP2 REX1BD MIR3939 HIBCH SNORD54 ZNF34 GPATCH4 PCDHA11 HNRNPR CMKLR1 PELI2 CPNE8 VKORC1 SOCS1 ATP5F1D UBE3A CYB561 SSBP1 SRF TCP11L1
SGCD CRMA RINL MDM2 HMGN3 SLC4A3 DYNLL1 GLIS2 TRPC7 SOCS4 COL12A1 N4BP2L2 MTIF2 IFT56 AGAP3 SLC9A7 H2AC20 ANKEF1 MFHAS1 ASXL2 TRIM4 ZNF585B WHRN TMEM179B SERHL2
ERAL1 REL LMNB1 KIFBP ZMYND11 HSPH1 FNDC5 CRH CDK5RAP1 HECTD1 PRAG1 PLCL2 SRSF4 PSMB4 PCDHGA5 SNORA14A LYSMD3 SNORD83A MAPK9 STX1A SNUPN BTBD19 DAB1 BPIFB6 MIR4709
LCN8 GOLM1 PPM1G NFATC3 PRODH2 CCDC112 SARAF BCAT1 MOSMO CFAP157 SDHA PKD1L1-AS1 FOXA3 UBE2H BAMBI GFUS USP43 MGC16025 PPIB AKR1B15 HNRNPH3 SUPT3H SELENOI COLGALT2 WDR33
CC2D1B MIR4678 TCAM1P CHD3 MIPOL1 PSMD9 WIPF3 CRELD2 KRT17 TOLLIP HYCC2 MIR184 SESN1 MIR541 CCT3 RGL2 GINS2 KCNJ6 CGB2 COQ2 EPGN AXIN2 IQCN GDF5 MTFR1
KCNQ3 PDLIM1 RTL8B HEATR1 TAF3 PACSIN3 MON1B ALDH9A1 BTD C11orf86 C14orf132 NEK8 TWF1 COX20 ARF1 MIR4479 MST1P2 EIF2S1 BACE2 MIR196A2 ZNF702P HHEX BRPF3 RDX SUV39H2
MICU1 ZSCAN21 MEGF9 HOXC6 NANOS1 MIR27A ARK2N ZNF449 RPRM CTSA UBFD1 SLIRP CST9 TBC1D8 SLC2A4RG UQCRFS1 GFAP FLI1 BRMS1L LMNB2 BCAP31 RARS1 MIR4304 PGCKA1 OMP
TCERG1 RBM7 TRAF7 WNT7A C15orf61 EFHD1 SLC25A1 RAB18 TMTC2 UNC5CL LMBR1 BRD3OS DOHH KIF9 PGRMC2 SLC38A9 RTN4RL1 FAM24B ZNF763 GPR108 FAM156A RAB3A DNAJC25 CENPE TSPOAP1
ENKD1 REEP5 PSRC1 ACTR3B MCF2L RFX7 SURF1 SUCO MIR3940 DOC2GP ITGA1 CMPK1 APOBEC3B PEX1 RDH10 MIR3591 LIG1 ACAA1 RAB20 PAN2 ASAP1-IT1 LOC100289561 ZNF462 PTPN1 TTYH1
SULF2 ATRNL1 INTS2 ATAD2 SPAST DPYSL3 WDR82 PPP1R7 COX5B ZNF446 C20orf203 LOC100129361 MYO19 VMA22 KBTBD13 MIR3148 HDAC4 CEMIP2 PRR5 STAU2 OSBP2 EFR3B TOR1AIP1 MAP3K3 TRIM37
FLJ36777 ING2 GPR155 CD209 CBLN2 MIR4754 RHEB SCGB1C1 ZNF48 XRCC4 INE1 ZNF615 PCIF1 PRICKLE2 FANK1 TMED7-TICAM2 LPXN FLJ45513 ASB6 ATOSA PCDHB4 IGF2 CMTM8 MIR9-1 AP4B1
CBX3 SMIM3 MIR138-1 PSMC3IP LOC399815 NDUFA9 SHPK TMEM186 TMEM107 MBLAC2 ADAMTS19 OLMALINC OTUD1 KY PCDHGB4 GRPR ARTN INTS14 MTX2 USP8 MAST1 RUSC1-AS1 PSMD14 RPAP3 ASAP1
STX10 PMS2P4 DAGLA SETD2 LRRC38 MIER1 EXOSC1 MPV17L2 SNORD42A FTSJ3 S100A14 CDCA8 CCN3 PDCD4 ZCCHC9 KCNK5 SNHG20 MRPL17 KCNE2 OPA1 EXD3 SAP25 RDH5 SERF2 PXDNL
TNFAIP8 NCMAP ZNF805 LINC00473 MARCHF3 ERO1A SDF2L1 ACTL7B FANCC LINC00240 RAD52 TMSB15A TNFRSF21 LOC100499194 FAM124A LEO1 ZNF833P ZMYM4 MIR3680-1 MCEMP1 ERCC6L2 BCL2L2-PABPN1 FXR1 TRPV2 NXPH3
PAK1IP1 SLC36A4 IFT140 CAB39L ELF5 SCARNA11 SUFU FAM13B ZC3H12C LOC643339 MB21D2 LOC100130451 DENND1A COQ5 WASF1 CD14 DUSP10 TDRKH MYORG ZNF221 NME1 NOMO1 SDHAF3 RIMS3 THEM4
PLAAT4 ARPC5 SERPINA7 CCNB2 RNF10 TNFSF12-TNFSF13 CTU1 BMF DDAH1 ZNF174 CBX4 EIF1B STIP1 JADE2 ELMOD1 MIR19A ZBTB48 MSANTD2 OTUD3 HSD52 NTS RAD54B GYG1 RGCC ARL2
MIR4262 ZNF507 ADRB3 ZNRF1 ELF4 HTT-AS SEMA5A PPP1R9B PARK7 MIR641 IGF1R MIR4440 KRIT1 CEP20 LINC00324 COPS5 ZNF616 ZNF223 ELAVL2 WSB1 ZFYVE9 TMEM87A MCAM LZTS2 ZNF788P
ALKAL2 POMK SRSF1 MGC16275 SLC35D3 SNORD124 RRAGB LAMC3 GSG1L PDE11A CDCA4 CAMK2D RBBP9 TTC28-AS1 SLC17A7 KDM1A AP1G2 NRIP3 SCGB2A2 SNORD93 DPH3P1 RBM45 CST5 TNS3 TOR1A
ZNF503-AS1 USB1 SIVA1 HUNK NRG1 KHK SLC9B1 FBXO42 ANKH ERF CRACDL PTTG1IP CD160 RPS26 VMO1 LNPEP RAB23 TUBGCP4 HPX MAMDC4 DPYSL5 ALG10B AP2A2 COL21A1 ERMN
R3HCC1 KHDC4 PPP1CB AZIN1 H1-10-AS1 CREB3L4 TMEM119 MIR935 FBXL19-AS1 CIMAP3 ERP27 IFI27L2 METTL25B PTBP3 KLK12 RNF224 C2CD3 SERPINE1 IGHMBP2 UBE4B RIGI CYP51A1 CCR1 RBM15B OSBPL6
SLC22A11 CENPB CLGN MOB1B MSX2P1 DBNDD1 INPP5K SUMO2 ATAD2B NSMAF GGACT ARHGEF12 PLAGL2 DRAM1 FAM177B TOR4A CCL17 DGCR6 PAX6 MSRB3 NSUN6 PCCB MIR345 LRRC36 KL
YIPF6 WIPF1 EXOSC8 CST1 STOX1 CDK9 PLK4 FAM241B CHMP5 RNF24 PCDHA2 MYL9 CARHSP1 DPEP3 CAMKMT IGFBP4 MSH3 FRMD3 MACF1 SF3B2 C8G LOC100289656 NOP10 TRIM47 TTF2
MIR17 SLC16A14 ZNF517 GBX1 AFG3L1P WSCD1 MIR3130-2 BRSK2 SMOX SLC25A51 AKR1E2 AZI2 RBM38 TEX19 FOXB1 C3orf36 DDX31 ZNF266 PARD3 FUCA2 DEPTOR RAD21L1 MIR449A ANKRD20A3P MAP3K2
ZNF114 CD164 ZBTB33 GTPBP8 MIR4672 ZC3H12D DIAPH1 LARP6 ZNF746 LOC648987 TOP1MT ARHGAP17 PI4K2B YKT6 METTL15 HMSD SLC14A1 DPY30 BICDL2 AQR LACTB C1QBP ARHGDIA BCAS3 NPTX1
TRAPPC8 SFRP5 MIR192 MARCHF6 DOCK8 PRAC2 F5 ZNF219 CHD9 BBS12 ATXN1 TMED5 PSEN2 PHF21A ABHD17C GDAP2 ADRA1A SPAG1 PCDHA9 EYA1 MIR2277 OTOP2 DNM1 CPZ RASGRF2
GCAT MIR200C MAT2A ARF6 RASL11A TDRP MTMR11 MIR3185 ARHGAP12 MEIOC TAGLN2 MTRNR2L1 FAM43A UBTF B3GALT6 TMEM41A TIGD2 TMEM222 PEX10 VIPAS39 RELT TMEM11 FLT4 PSMC6 SLURP1
CDK2AP2 SACK1D PTGR2 CACHD1 ARHGEF10 INPP5A GLIPR2 SEPT5-GP1BB ACTN3 OSBPL3 MIR4291 ADAM15 MARCHF7 MCF2L-AS1 WARS2 FOXM1 ZNF248 ARHGAP40 LOC100130987 NEK7 SV2B NFATC1 ELL2 DHX35 LENG1
DHX38 SOX7 CASP6 N4BP1 LHFPL6 CALCA IQCH TMEM184A CUX1 ARAP1 KLF5 FAM133B DTX4 TMEM38A ELOA DPYSL2 PAFAH1B2 GLOD5 IL22RA1 CIAO1 MIR611 USF1 COMMD1 CACNA1H GALNT14
TWF2 CARM1 TULP2 MIR9-2HG EIF4E NDUFC1 HNRNPL CPEB4 PCDHAC2 KCNK7 PPP5C RPL13AP20 USP33 COG3 GABPB2 BIVM MYSM1 POLR2A ZNF764 LOC100288911 ALDH3B1 TMEFF2 DAAM1
